Disease: classic dopamine transporter deficiency syndrome
Species: Xenopus laevis
Database: Alliance of Genome Resources disease annotations
Description: A dopamine transporter deficiency syndrome characterized by infantile onset of chorea, dystonia, ballismus, and orolingual dyskinesia followed by progressive parkinsonism-dystonia that has material basis in homozygous or compound heterozygous mutation in the SLC6A3 gene on chromosome 5p15.33. Another distinct feature is an elevated homovanillic acid to hydroxyindoleacetic acid ratio in cerebrospinal fluid.
Identifier: DOID:0070489
Synonyms: classic DTDS; infantile parkinsonism-dystonia 1; PKDYS1
Parent terms: is a autosomal recessive disease; is a dopamine transporter deficiency syndrome
Evidence codes: IEA electronic annotation

Associated genes (1):
- slc6a3.S (solute carrier family 6 (neurotransmitter transporter), member 3 S homeolog): implicated via orthology, IEA based on SLC6A3 (Hsa)
